Phenotype: body wall muscle development variant
Species: Caenorhabditis elegans
Database: WormBase phenotype annotations
Description: Any variation in the progression of the principal muscle cell type whose contractile activity generates body motion in the nematode over time compared to control. In C. elegans they consist of 95 unfused cells in the adult organized into four muscle quadrants. Their sarcomeres are obliquely striated and lie lengthwise along the body wall (Wormatlas).
Identifier: WBPhenotype:0000861
Synonyms: body wall muscle development abnormal
Parent terms: is a striated muscle development variant; is a body wall muscle physiology variant
Child terms with annotated genes: body muscle displaced (13)

Genes whose perturbation gives this phenotype (20):
- ceh-51 (Homeobox protein ceh-51): (allele) WBPaper00034727
- emb-4 (AAA_12 domain-containing protein;DNA2/NAM7 helicase-like C-terminal domain-containing protein;Intron-binding protein aquarius): (allele) WBPaper00034727
- epi-1 (Laminin-like protein epi-1): (RNAi) WBPaper00040048
- fhod-1 (FH1/FH2 domain-containing protein 3;FH1/FH2 domain-containing protein 3-like;Formin HOmology Domain): (allele) WBPaper00041258; (RNAi) WBPaper00041258
- hlh-1 (Myoblast determination protein 1 homolog): (allele) WBPaper00025033; (RNAi) WBPaper00025033
- lam-1 (Laminin subunit beta-1): (RNAi) WBPaper00040048
- lam-2 (Laminin-like protein lam-2): (RNAi) WBPaper00040048
- lam-3 (Laminin subunit alpha lam-3): (RNAi) WBPaper00040048
- nhr-40 (Nuclear hormone receptor family member nhr-40): (RNAi) WBPaper00028428
- pal-1 (Homeobox protein pal-1): (RNAi) WBPaper00004995
- skn-1 (BZIP domain-containing protein;Protein skinhead-1): (RNAi) WBPaper00004995
- spn-4 (RRM domain-containing protein): (RNAi) WBPaper00004995
- tads-1 (Replication termination factor 2): (RNAi) WBPaper00046953
- unc-111: (allele) WB:WBVar00604118
- unc-113: (allele) WB:WBVar00604117
- unc-114: (allele) WB:WBVar00604116
- unc-15 (Paramyosin): (allele) WBPaper00000031
- unc-45 (UNC-45/Cro1/She4 central domain-containing protein): (allele) WBPaper00000031
- unc-54 (Myosin-4): (allele) WBPaper00000031
- unc-60 (Actin-depolymerizing factor 2): (allele) WBPaper00000031

Further genes annotated to more specific terms (10):
deb-1, ifa-3, mua-3, mua-6, mup-2, mup-4, myo-3, pat-11, pat-12, pat-9
